# RFX7 (regulatory factor X7)

Organism: Homo sapiens
Source: ChEA3 tissue library, prostate
Content: genes co-expressed with the factor in samples of this tissue

Co-expressed genes (300):
NF1, RNF111, MED1, AP1G1, TMOD3, CNOT1, APC, HELZ, ASXL2, MYO5A, NFAT5, VWA8, MED13, ARID2, TRIP11, ERBIN, REST, SIN3A, PAPOLA, WNK1, AKAP11, HECTD1, PIK3C2A, RCOR1, CSNK2A2,
TCF12, PICALM, DPP8, BRWD3, ZBED6, WAPL, PLEKHA8, FGD6, KIF2A, LATS1, SLK, NIPBL, FKTN, CNOT4, AFF4, N4BP1, LARP4B, NCOA6, SBNO1, OTUD4, CDK12, ZNF507, PALS1, CBL, ARHGEF12,
FRS2, MLLT10, PRR14L, NUFIP2, RALGAPA1, SCAF4, CHD8, TASOR2, RNF169, SMC5, SENP1, IREB2, BTBD7, IQGAP1, RNF38, FRYL, FBXO30, CCNK, ZNF484, ERCC6L2, CCSER2, GUF1, TEAD1, AP4E1, MTRNR2L8,
SCAF8, PSME4, EPG5, PIAS1, AQR, UBR1, SSH2, SEC24B, DOCK5, PTBP3, WASHC4, RESF1, SETX, DNAJC13, USP34, PPTC7, RC3H1, ZNF407, DICER1, ZBTB21, GPATCH2L, ARHGAP5, CCDC6, LCOR, VCPIP1,
TRPM7, TJP1, MTRNR2L12, PLAGL2, ITGB1P1, NRIP1, ZSCAN29, ZFP28, RIC1, AGFG1, CDIN1, R3HDM1, PAK2, RAD51AP1P1, RBM26, UTP20, RALGAPB, SOS2, RBAK, PDZD8, PPHLN1, TOR1AIP2, FNDC3A, CACUL1, DOCK9,
MAPK1IP1L, SYNJ1, RAB22A, MYO5C, STRN3, CLCN5, USP45, KARS1P1, DST, GIT2, DYNC1LI2, ADAM10, MTRNR2L1, RSPRY1, DGKH, EMSY, SPTLC2, SUPT20H, BMPR2, MGA, SHOC2, EID3, XRN1, NPAT, RP11-1113L8.6,
ANKRD17, MTRNR2L6, USP32, BMP2K, NCOA3, RNMT, PHLPP2, YLPM1, ADNP, PAFAH1B1, TRAPPC8, MOB1B, FAM222B, CHIC1, CEP350, ERC1, MIB1, DIP2B, PTPN12, GNA13, MED14, SEPTIN7P1, ICE1, NHLRC2, MRTFB,
FNIP1, SP1, ZMYM2, ZSWIM6, WDR26, ZNF207, ZNF81, NAA25, PPP4R3A, WDR20, GAPVD1, PTAR1, PRKCI, CLOCK, CLASP1, ARHGAP21, ZNF510, SEC24A, LNPEP, ZNF134, ATF7IP, PRDM10, DENND4A, SETD2, RUFY2,
RIMKLB, PALB2, PLEKHA1, ATR, CCNYL1, USP47, BRAF, ZNF609, ATXN7, RAPGEF6, PDE8A, SYNRG, RP11-385D13.1, SRGAP1, RPS6KB1, RFFL, DSG2, SLAIN2, USP6NL, STRN, EEA1, GPR135, ATXN1L, ARK2N, SOS1,
MLH3, ZBTB34, MAST4, ZC3H11A, MAPK6P3, SSH1, RASAL2, FHIP2A, SON, MAP4K5, BTAF1, TLK2, TCP11L2, MYOF, SPG11, USP7, CCDC186, CDC42BPA, DDX18, PCM1, RLIM, INVS, LIMA1, MYO1B, LYST,
BPTF, ASCC3, STAM, LIG4, QSER1, VPS13A, RB1, RANBP2, GSK3B, ABLIM1, CLDN20, ENTPD7, WDR11, MORC3, USP31, USP9X, ADAM17, WAC, RALGAPA1P1, NIN, PTPN3, ARFGEF2, SLC7A6, LACC1, EIF4EBP2,
ARIH1, RAB11FIP2, UBE2H, TAOK1, BNIP2, PCGF5, GATAD2B, SERPINE3, KDM7A, BRWD1, KCTD9, EGFR, SMG1, ITCH, DMXL2, KIAA1958, DYRK1A, LRP6, FAM169A, IKZF5, RABEP1, RP11-603J24.9, SEC61A2, HIVEP1, TET2
